Organism: Homo sapiens
Source: Harmonizome dataset Pathway Commons Protein-Protein Interactions
Set type: interacting protein
Association: protein-protein associations from low-throughput or high-throughput protein-protein interaction data
Measurement: association by data aggregation

Genes (6):
KAT5, IL9, IL2RG, CRADD, JAK1, YWHAZ

Gene list: IL9R
interleukin 9 receptor. The protein encoded by this gene is a cytokine receptor that specifically mediates the biological effects of interleukin 9 (IL9). The functional IL9 receptor complex requires this protein as well as the interleukin 2 receptor, gamma (IL2RG), a common gamma subunit shared by the receptors of many different cytokines. The ligand binding of this receptor leads to the activation of various JAK kinases and STAT proteins, which connect to different biologic responses. This gene is located at the pseudoautosomal regions of X and Y chromosomes. Genetic studies suggested an association of this gene with the development of asthma. Multiple pseudogenes on chromosome 9, 10, 16, and 18 have been described. Alternatively spliced transcript variants have been found for this gene. [provided by RefSeq, Jul 2008] (NCBI Entrez Gene Database, 3581)
Link: http://www.ncbi.nlm.nih.gov/gene/3581
